Disease: renovascular hypertension
Species: Homo sapiens
Database: Rat Genome Database disease ontology annotations
Description: Hypertension due to RENAL ARTERY OBSTRUCTION or compression.
Identifier: DOID:1591
Synonyms: Goldblatt Hypertension; Goldblatt Syndrome; renal vascular hypertension
Parent terms: is a renal hypertension
Evidence codes: EXP inferred from experiment; IAGP association of genotype and phenotype; IEP expression pattern; ISO sequence orthology

Genes annotated directly (37):
- LCN2 (lipocalin 2): IEP PMID:22923545
- LAMA2 (laminin subunit alpha 2): ISO PMID:10773239
- KCNA1 (potassium voltage-gated channel subfamily A member 1): IAGP from ClinVar
- AGTR2 (angiotensin II receptor type 2): ISO PMID:18158356; ISO PMID:21189405
- NOS3 (nitric oxide synthase 3): EXP from CTD PMID:18641695
- AVPR1A (arginine vasopressin receptor 1A): ISO PMID:15613739
- GJA1 (gap junction protein alpha 1): ISO PMID:11422751
- G6PD (glucose-6-phosphate dehydrogenase): treatment, ISO PMID:22684021
- SPP1 (secreted phosphoprotein 1): ISO PMID:12620700
- HAVCR1 (hepatitis A virus cellular receptor 1): IEP PMID:22923545
- REN (renin): IEP PMID:2240003; ISO PMID:22378822
- ADRB1 (adrenoceptor beta 1): ISO PMID:15592645; ISO PMID:17278011
- SRSF1 (serine and arginine rich splicing factor 1): treatment, ISO PMID:26619200
- ADM (adrenomedullin): IEP PMID:15284680
- PTGER3 (prostaglandin E receptor 3): ISO PMID:16788145
- PCNT (pericentrin): IAGP from ClinVar
- MPO (myeloperoxidase): ISO PMID:19549002
- PRL (prolactin): ISO PMID:17316702
- HDAC8 (histone deacetylase 8): treatment, ISO PMID:27673327
- CMA1 (chymase 1): ISO PMID:15869764
- DYRK1A (dual specificity tyrosine phosphorylation regulated kinase 1A): treatment, ISO PMID:26619200
- SLC9A3 (solute carrier family 9 member A3): treatment, ISO PMID:12218313
- RELA (RELA proto-oncogene, NF-kB subunit): ISO PMID:18032469
- CCND2 (cyclin D2): ISO PMID:26300251
- SLC9A1 (solute carrier family 9 member A1): treatment, ISO PMID:12218313
- PTGS1 (prostaglandin-endoperoxide synthase 1): ISO PMID:17766473
- GJA5 (gap junction protein alpha 5): ISO PMID:11422751
- ACE (angiotensin I converting enzyme): ISO PMID:22342460 | treatment, ISO PMID:20630208
- CXCL10 (C-X-C motif chemokine ligand 10): ISO PMID:17062848
- FN1 (fibronectin 1): ISO PMID:17324142
- AGTR1 (angiotensin II receptor type 1): ISO PMID:16796846; ISO PMID:21326341; ISO PMID:9644212
- PDGFA (platelet derived growth factor subunit A): ISO PMID:17439406
- PKD1 (polycystin 1, transient receptor potential channel interacting): IAGP from ClinVar PMID:25741868
- CXCR3 (C-X-C motif chemokine receptor 3): ISO PMID:17062848
- NOS1 (nitric oxide synthase 1): ISO PMID:16788145
- EIF4G2 (eukaryotic translation initiation factor 4 gamma 2): ISO PMID:12708758
- CAMK2D (calcium/calmodulin dependent protein kinase II delta): treatment, ISO PMID:26619200
